Organism: Saccharomyces cerevisiae S288C
Source: Saccharomyces Genome Database phenotype annotations

Genes whose perturbation gives this phenotype (56):
- ADK1 (adenylate kinase ADK1): null, systematic mutation set PMID:23151179
- ALG8 (dolichyl-P-Glc:Glc1Man(9)GlcNAc(2)-PP-dolichol alpha-1,3-glucosyltransferase): null, systematic mutation set PMID:23151179
- APM3 (Apm3p): null, systematic mutation set PMID:23151179
- ARP5 (actin-related protein ARP5): null, systematic mutation set PMID:23151179
- ATG11 (autophagy protein ATG11): null, systematic mutation set PMID:23151179
- BRP1 (Brp1p): null, systematic mutation set PMID:23151179
- CAX4 (dolichyldiphosphatase): null, systematic mutation set PMID:23151179
- CHC1 (clathrin heavy chain): null, systematic mutation set PMID:23151179
- CIN8 (kinesin motor protein CIN8): null, systematic mutation set PMID:23151179
- CSG2 (mannosylinositol phosphorylceramide synthase regulatory subunit): null, systematic mutation set PMID:23151179
- ELO3 (fatty acid elongase ELO3): null, systematic mutation set PMID:23151179
- FES1 (Hsp70 nucleotide exchange factor FES1): null, systematic mutation set PMID:23151179
- FPK1 (serine/threonine protein kinase FPK1): null, systematic mutation set PMID:23151179
- GET2 (GET complex subunit GET2): null, systematic mutation set PMID:23151179
- INO1 (inositol-3-phosphate synthase INO1): null, systematic mutation set PMID:23151179
- KCS1 (inositol polyphosphate kinase KCS1): null, systematic mutation set PMID:23151179
- MAM3 (Mam3p): null, systematic mutation set PMID:23151179
- MHF2 (Mhf2p): null, systematic mutation set PMID:23151179
- NDE1 (NADH-ubiquinone reductase (H(+)-translocating) NDE1): null, systematic mutation set PMID:23151179
- NEM1 (Nem1-Spo7 phosphatase catalytic subunit NEM1): null, systematic mutation set PMID:23151179
- OPI9 (Dubious open reading frame; unlikely to encode a functional protein, based on available experimental and comparative sequence data; partially overlaps the verified ORF VRP1/YLR337C): null, systematic mutation set PMID:23151179
- RAI1 (decapping nuclease): null, systematic mutation set PMID:23151179
- RPL21A (60S ribosomal protein eL21 RPL21A): null, systematic mutation set PMID:23151179
- RPL27A (60S ribosomal protein eL27 RPL27A): null, systematic mutation set PMID:23151179
- SLA1 (cytoskeletal protein-binding protein SLA1): null, systematic mutation set PMID:23151179
- TPD3 (protein phosphatase 2A structural subunit TPD3): null, systematic mutation set PMID:23151179
- VAM10 (Vam10p): null, systematic mutation set PMID:23151179
- VAM3 (SNAP receptor VAM3): null, systematic mutation set PMID:23151179
- VAM7 (Vam7p): null, systematic mutation set PMID:23151179
- VMA1 (H(+)-transporting V1 sector ATPase subunit A): null, systematic mutation set PMID:23151179
- VMA10 (H(+)-transporting V1 sector ATPase subunit G): null, systematic mutation set PMID:23151179
- VMA11 (H(+)-transporting V0 sector ATPase subunit c'): null, systematic mutation set PMID:23151179
- VMA16 (H(+)-transporting V0 sector ATPase subunit c''): null, systematic mutation set PMID:23151179
- VMA2 (H(+)-transporting V1 sector ATPase subunit B): null, systematic mutation set PMID:23151179
- VMA21 (Vma21p): null, systematic mutation set PMID:23151179
- VMA22 (Vma22p): null, systematic mutation set PMID:23151179
- VMA3 (H(+)-transporting V0 sector ATPase subunit c): null, systematic mutation set PMID:23151179
- VMA5 (H(+)-transporting V1 sector ATPase subunit C): null, systematic mutation set PMID:23151179
- VMA6 (H(+)-transporting V0 sector ATPase subunit d): null, systematic mutation set PMID:23151179
- VMA7 (H(+)-transporting V1 sector ATPase subunit F): null, systematic mutation set PMID:23151179
- VPH2 (Vph2p): null, systematic mutation set PMID:23151179
- VPS16 (tethering complex subunit VPS16): null, systematic mutation set PMID:23151179
- VPS17 (retromer subunit VPS17): null, systematic mutation set PMID:23151179
- VPS34 (phosphatidylinositol 3-kinase VPS34): null, systematic mutation set PMID:23151179
- VPS35 (retromer subunit VPS35): null, systematic mutation set PMID:23151179
- VPS38 (Vps38p): null, systematic mutation set PMID:23151179
- VRP1 (Vrp1p): null, systematic mutation set PMID:23151179
- VTC1 (Vtc1p): null, systematic mutation set PMID:23151179
- VTC4 (Vtc4p): null, systematic mutation set PMID:23151179
- VTC5 (Vtc5p): null, systematic mutation set PMID:23151179
- YCL007C: null, systematic mutation set PMID:23151179
- YGL007C-A (uncharacterized protein): null, systematic mutation set PMID:23151179
- YJL175W: null, systematic mutation set PMID:23151179
- YKL118W: null, systematic mutation set PMID:23151179
- YOR331C: null, systematic mutation set PMID:23151179
- YPR099C (uncharacterized protein): null, systematic mutation set PMID:23151179

Phenotype: chemical compound accumulation: decreased (magnesium cation)
Parent terms: is a chemical compound accumulation: decreased
